Dihydrotestosterone
Homo sapiens, Harmonizome dataset CTD Gene-Chemical Interactions

Link: http://ctdbase.org/detail.go?type=chem&acc=D013196
Set type: chemical
Association: gene-chemical associations by manual literature curation
Measurement: association by literature curation

Genes (125):
AKR1C1, TOP2B, NCOA3, ORM1, MAP2K1, FHL2, CYP19A1, VEGFA, CCL2, ADAM9, THY1, RAB7A, APP, NCOR2, CXCL12, TSC2, SMARCA4, FOXA1, NCOA4, RB1, TMEFF2, E2F1, ESR1, PRL, HOXB2,
ESR2, NCOA1, ALDH1A3, NCOR1, SMARCA2, MAPK10, KLK3, PRKAA1, PTHLH, LHB, POU5F1, IGF1, FOXA2, CGB3, EP300, FOSL1, MYOD1, DKK1, ICAM1, MAPK9, MYH2, CASP3, PHEX, ADAMTS1, PRKAA2,
IGF1R, AR, TNFRSF11B, APOE, IL6, CXCL1, FSHB, CD44, PPARG, FGF2, PHB1, ORM2, CDKN1A, MYOG, AKR1C3, CYP11A1, ACACA, AKR1C2, BCL2, AHR, MAPK3, SAR1A, CAT, NR3C2, IGFBP3,
FABP4, UGT2B17, PIP, SLC2A1, MIF, BCL2L1, NANOG, CBS, ATF3, CREBBP, SHBG, AQP9, CDK2, ATF4, PELP1, ACACB, GATA2, RPS6KB1, CST8, TNF, CAMKK2, MAPK1, RPS7, AKR1C4, MAP2K2,
CCND1, SRC, CCNA2, NCOA2, VASP, PSEN1, MAK, CHEK2, KITLG, CKB, CSF2, PDIA3, S100A11, CEBPA, UGT2B15, CYP7B1, CREB1, RARRES2, EIF2A, SCGB2A1, NR3C1, NR1I2, SOD2, VCAM1, BAX
